Syndecan interactions
Homo sapiens, Harmonizome dataset Reactome Pathways 2014

Link: http://www.reactome.org/PathwayBrowser/#/R-HSA-3000170
Set type: pathway

Genes (20):
- ITGB5 (integrin subunit beta 5)
- TRAPPC4 (trafficking protein particle complex subunit 4)
- THBS1 (thrombospondin 1)
- ITGB3 (integrin subunit beta 3)
- PRKCA (protein kinase C alpha)
- ITGB4 (integrin subunit beta 4)
- TNC (tenascin C)
- ITGAV (integrin subunit alpha V)
- SDC2 (syndecan 2)
- VTN (vitronectin)
- ITGB1 (integrin subunit beta 1)
- SDC1 (syndecan 1)
- TGFB1 (transforming growth factor beta 1)
- ACTN1 (actinin alpha 1)
- SDC4 (syndecan 4)
- ITGA6 (integrin subunit alpha 6)
- SDC3 (syndecan 3)
- FGF2 (fibroblast growth factor 2)
- CASK (calcium/calmodulin dependent serine protein kinase)
- ITGA2 (integrin subunit alpha 2)
